Rhinosinusitis
Homo sapiens, miEAA, HMDD precursor

microRNAs (16):
hsa-mir-32 hsa-mir-585 hsa-mir-3146 hsa-mir-1299 hsa-mir-26b hsa-mir-3178 hsa-mir-1290 hsa-mir-146a hsa-mir-3196 hsa-mir-155 hsa-mir-210 hsa-mir-548e hsa-mir-320e hsa-mir-125b-1 hsa-mir-3924 hsa-mir-125b-2
